GOBP_PYRUVATE_BIOSYNTHETIC_PROCESS
Homo sapiens, MSigDB 2026.2.Hs, GO biological process

pyruvate biosynthetic process

Exact source: GO:0042866

Members (8):
PKLR ME3 PCK2 SRR SDS VDAC1 PKM HOGA1
